Organism: Mus musculus
Source: Alliance of Genome Resources curated wild-type expression
Aspect: anatomical structure

Genes expressed here (2):
- Cxcl14 (C-X-C motif chemokine ligand 14): (TS27, RNA in situ) PMID:23727298
- Th (tyrosine hydroxylase): (TS27, immunohistochemistry) PMID:18223649

Structure: iris nerve
Identifier: EMAPA:35449
Parent terms: is a peripheral nerve; part of iris
